ISOLIQUIRITIGENIN
Homo sapiens, Harmonizome dataset DGIdb Drug Targets 2026

A member of the class of chalcones that is trans-chalcone hydroxylated at C-2', -4 and -4'. (Chemical Entities of Biological Interest Ontology, CHEBI_310312)

Link: https://dgidb.org/results?searchType=drug&searchTerms=ISOLIQUIRITIGENIN
Set type: drug
Association: protein-drug associations by data aggregation and curation
Measurement: association by data aggregation

Genes (12):
JUN, RELA, GBA1, USP1, ATAD5, KCNH2, IDH1, MAPT, CYP2C19, GMNN, VDR, CYP3A4
